Organism: Mus musculus
Source: MSigDB 2026.2.Mm, GO cellular component

Members (10):
Col15a1, Col4a5, Col4a2, Col4a3, Col4a4, Col18a1, Col4a6, Col19a1, Col28a1, Col4a1

Set: GOCC_COLLAGENOUS_COMPONENT_OF_BASEMENT_MEMBRANE
collagenous component of basement membrane
Exact source: GO:0140143
